fatty acid transmembrane transporter activity
Rattus norvegicus, Gene Ontology annotations

Enables the transfer of fatty acids from one side of a membrane to the other. Fatty acids are aliphatic monocarboxylic acids liberated from naturally occurring fats and oils by hydrolysis.

Identifier: GO:0015245
Synonyms: fatty acyl transporter activity
Parent terms: is a monocarboxylic acid transmembrane transporter activity; is a lipid transmembrane transporter activity
Child terms with annotated genes: long-chain fatty acid transmembrane transporter activity (20); short-chain fatty acid transmembrane transporter activity (5)
Aspect: molecular function
Evidence codes: IBA biological aspect of ancestor; IEA electronic annotation; ISO sequence orthology; NAS non-traceable author statement

Genes annotated directly (5):
- Mfsd2a (MFSD2 lysolipid transporter A, lysophospholipid): enables, IBA; IEA; ISO
- Slc43a3 (solute carrier family 43, member 3): enables, ISO
- Slc27a1 (solute carrier family 27 member 1): enables, NAS PMID:9375787; ISO
- Slc27a2 (solute carrier family 27 member 2): enables, ISO
- Slc27a5 (solute carrier family 27 member 5): enables, IEA; ISO

Further genes annotated to more specific terms (18):
- Cd36l1 (CD36 molecule like 1)
- Fabp2 (fatty acid binding protein 2)
- Abcd2 (ATP binding cassette subfamily D member 2)
- Slc27a6 (solute carrier family 27 member 6)
- LOC134486712 (platelet glycoprotein 4-like)
- Slc27a4 (solute carrier family 27 member 4)
- Abcc1 (ATP binding cassette subfamily C member 1)
- Abcd1 (ATP binding cassette subfamily D member 1)
- Slc22a30 (solute carrier family 22 member 30)
- Slc2a1 (solute carrier family 2 member 1)
- Fabp5 (fatty acid binding protein 5)
- Fabp4 (fatty acid binding protein 4)
- Ucp2 (uncoupling protein 2)
- Abcd3 (ATP binding cassette subfamily D member 3)
- Fabp1 (fatty acid binding protein 1)
- Fabp3 (fatty acid binding protein 3)
- Cd36 (CD36 molecule)
- Slc5a8 (solute carrier family 5 member 8)
